Organism: Arabidopsis thaliana
Source: Gene Ontology annotations
Aspect: cellular component
Evidence codes: IBA biological aspect of ancestor; IDA direct assay; IEA electronic annotation; IPI physical interaction

Genes annotated directly (5):
- CDC5 (cell division cycle 5): part of, IEA; IBA
- EMB2765 (P-loop containing nucleoside triphosphate hydrolases superfamily protein): part of, IPI with CDC5, PRL1 PMID:28947490
- EMB2769 (Cwf15 / Cwc15 cell cycle control family protein): part of, IDA PMID:32770129
- MAC3A (MOS4-associated complex 3A): part of, IEA; IBA
- MAC3B (MOS4-associated complex 3B): part of, IEA; IBA

Genes annotated directly: part of, IBA (12):
AT5G41770, AT3G13210, PRL1, MAC5C, AT5G28740, AT3G51110, AT5G45990, MAC5B, AT3G18790, MAC5A, AT3G16650, MOS4

GO term: Prp19 complex
A protein complex consisting of Prp19 and associated proteins that is involved in the transition from the precatalytic spliceosome to the activated form that catalyzes step 1 of splicing, and which remains associated with the spliceosome through the second catalytic step. It is widely conserved, found in both yeast and mammals, though the exact composition varies. In S. cerevisiae, it contains Prp19p, Ntc20p, Snt309p, Isy1p, Syf2p, Cwc2p, Prp46p, Clf1p, Cef1p, and Syf1p.
Identifier: GO:0000974
Parent terms: is a protein-containing complex
